# negative regulation of calcium:sodium antiporter activity (GO:1903280)

Organism: Mus musculus
Source: miEAA, GO Annotations indirect mature

microRNAs (6):
- mmu-miR-24-3p
- mmu-miR-26a-5p
- mmu-miR-425-5p
- mmu-miR-541-5p
- mmu-miR-712-5p
- mmu-miR-9-5p
